Organism: Mus musculus (genes given as human orthologs)
Source: Harmonizome dataset Allen Brain Atlas Adult Mouse Brain Tissue Gene Expression Profiles
Set type: tissue
Association: gene-tissue associations by differential expression of gene across tissues
Measurement: gene expression by in situ hybridization

High expression (687):
RCC2, CIITA, BLTP2, KMT5A, DGKI, LY6D, EIF3H, EHD1, KLHL22, EZH1, UBALD2, BZW1, TIAL1, TNFRSF25, CLVS2, DCAKD, FBXO21, C1QL2, CYP7B1, RSL1D1, SPON1, NDUFS3, CDC23, CERS6, GPR34,
TDP1, SEC24D, ARCN1, BCL7A, EP400, THG1L, TAB2, SLC7A14, MED17, PEA15, PIP5K1A, RANBP6, SLC25A51, WDR64, DNAL4, NOL4L, TRIM11, FNIP2, SETD3, SBF1, CLK4, GPN1, FABP4, HDAC1, WDR43,
PHIP, DBNDD2, ANKH, PDS5A, UBE2D1, RBM15, NXT2, TOGARAM1, VPS13C, REEP2, DHX32, SAFB2, KLHL32, IPPK, TRIM65, LRRTM4, LZTR1, SULT6B1, RASL10A, SORBS1, PIAS2, IFT20, GALNT17, PLK5, ARPC2,
WAC, CARMIL1, ZSWIM4, PABPC5, SF3A3, SENP2, METTL8, VPS45, ZBTB17, MED25, GFOD1, TASOR, TARDBP, FAM163B, NSUN7, TRPC6, CWC27, RNF169, TNF, TTC13, MIB2, BAG4, PROX1, RPRD1A, JMJD6,
SLC44A5, ARV1, PPFIA2, CYP2C9, NSMCE4A, SREK1, ATXN7L2, MAT2A, REV1, SNTB2, POLG, SNX15, CNOT8, NUDT13, ELMO2, MSL2, NOP58, NGRN, ARSJ, IL1RAP, CRLF1, FBXO24, LCT, KYNU, SLC66A2,
EMG1, ARL2BP, KLF13, SHISA9, EIF3A, WDR91, SH3GL1, TCP11L2, TRIT1, BABAM2, PISD, PDZD11, UNC79, DGAT2, DIMT1, EPHA7, DCPS, COPZ2, CPD, NTF3, GNGT2, MTCH1, EDEM2, NEDD8, NSF,
MRPL3, ZKSCAN1, STX5, MTMR12, ELL, SAMM50, KDM4C, OR4Q3, ACOT13, CRY1, DGKA, TDO2, METTL5, CCDC85A, TSPAN32, HDGFL2, DDX41, SIPA1L3, PCGF6, RYR1, TSPOAP1, PRDM5, TBC1D22A, RPL18A, AP3D1,
DSP, PPP1R26, SCN3B, IRAK1BP1, GLRX2, SLC39A6, CYS1, ATL2, BPTF, CLP1, GNG10, ABHD13, PRDM15, RBM26, FOXO1, CBFB, NELL1, FYCO1, MVP, PPP1R13B, YPEL4, SIN3B, DHX40, ST6GALNAC3, RASAL2,
CEL, NPRL3, KATNA1, PCMTD2, AQP3, CHDH, ZPLD1, CRTC1, TRIM32, CD47, MRPS9, SMARCC2, CDH19, MPHOSPH10, PABIR1, CTSF, ZNF566, ERBIN, FYN, TBP, FHIP1A, ZNF235, ANXA6, CCAR1, LAPTM5,
STARD7, TOMM6, ODF1, PPRC1, KIAA0232, SPNS2, CBFA2T3, ARHGAP20, NOXRED1, GATAD2B, TNRC6C, TBC1D20, KCTD6, UMPS, PTGER3, SLITRK3, NARF, UBXN1, YBEY, OR52B2, KDELR1, NFAM1, ZCCHC7, MINDY3, MCM6,
CCT2, DIXDC1, TANC1, C19orf38, SND1, OLFM4, SLC4A7, CDC40, COQ8A, SRSF10, UNC5A, CPSF6, HDAC10, RNF141, C19orf18, RNF114, MMP10, PJA2, ZSWIM8, UBE2I, HTR4, SPATA2, AGO2, KCNJ3, CTSA,
SYS1, ANAPC16, SLC41A2, CPOX, GTPBP10, TIA1, MRI1, GON4L, RNF19A, IFT57, HMG20A, SKIC2, PDE4DIP, KCNU1, DCTN2, SUSD4, CCBE1, DPM1, ZNF644, LRP2, ARID4A, NEIL1, SMARCAD1, BANF1, TGFBR3,
FBH1, PPP6R3, MMD2, INTS13, UQCC4, CCDC47, RFX3, FAM161B, GLIS3, MARK3, DHX33, TNFRSF18, FXN, FOXK1, DAPK1, MSH5, PSMD14, ABHD17C, SMOC2, SHPRH, PTPRS, GID4, ZFPM2, BTC, ERCC6L2,
RELCH, RPL23, SNRPA1, MED16, FAM110B, TYK2, GCDH, B4GALT4, CDH9, PROS1, KCTD21, IL10, TAF2, MAP7D3, PPP2R5D, NOP2, KCTD4, SEMA5A, LYST, ZFAND2B, MTMR1, SF3B3, PPP1R11, NDUFS4, MARK2,
SCX, ACBD7, SPAG4, OSBPL2, FBXW5, GRXCR1, TANGO2, RNASE12, CIB3, HS2ST1, MTG2, ZNF335, SNAP23, ELK1, PTPRE, TAF1A, KLHL2, SLF2, RNF8, FAM220A, SKIC8, DOCK11, RGS7, RRAS2, XRN1,
NASP, STX2, SPOCK3, SLC38A5, ZNF565, CNKSR2, DPF3, SENP3, TAFA4, PPP6R2, VPS13B, CTTN, YTHDC1, MRPL24, DTX3, CHCHD3, TSSK4, RPS6KA2, MAP2K4, BRPF1, CNOT3, PNKP, STON1, C2orf81, MCM4,
ITM2B, KCNJ11, RNF122, NTNG2, KIAA1191, FAM174A, HAUS5, MED12L, MGA, PRDM11, STXBP6, SPATC1L, SLC29A1, SLC12A6, MEGF9, TFF1, FREY1, CDON, THNSL2, TRAPPC14, TMEM38A, PCDHGB4, NUCKS1, RGS16, SMARCD1,
SPRED2, ARAP3, RAB40B, SACK1G, NT5DC3, RIT1, TTC28, BANP, VEGFD, IFITM5, NPR2, FUCA1, RPL27A, DOT1L, ARL5B, POU4F3, ISLR2, IFNB1, SSRP1, PRSS33, USP13, MFAP3, GTSF1, UBP1, PKP2,
NAA40, CSF2RA, NUP133, LMNB2, LRP1B, SYNE4, MPRIP, EME1, NDUFAF3, MED13, HNRNPH1, SMAD3, METAP2, NCOA3, TTLL6, R3HDM4, ZBTB39, ZNF646, SAXO5, RBM12B, AGFG1, ORAI2, EHMT1, DHRS7B, CCDC12,
LINGO2, POP7, MLLT3, RIN1, LRRTM1, CHFR, TMEM108, GGT7, COXFA4L2, TRIM44, STAG2, NUP37, CAVIN3, AREL1, NMT1, JMJD1C, BMPR1A, C2CD5, ANKRD40, YOD1, PUF60, TIMMDC1, ARHGAP39, CDC42BPA, MADD,
GPR162, FAF2, WIPI1, CNEP1R1, ST18, SRRT, MICAL2, NUDT3, UGGT2, ACTL9, SAP30BP, TSEN2, ITGA7, CDKL3, DMRTA1, IP6K2, FNDC4, SH3BP5, MTDH, SLC24A3, RAB8B, ZC3H11A, DKK1, RALGAPA2, CADM2,
TXK, SLC25A53, INF2, GABRA5, GPR12, MPP2, CAP2, MTFP1, ATP6V0A2, MEIOC, THBS3, CRMP1, DERL1, UBALD1, PYGB, NHLRC3, NFKBIL1, MEIOB, KHDRBS1, IQGAP2, GMPPA, PLEKHG5, OTUB2, RINT1, RAMP3,
CCAR2, SEPTIN10, RICTOR, DUSP12, MECP2, CZIB, LRRC7, MTERF1, JDP2, DPY19L2, PKDREJ, ATXN7L1, FITM1, CLOCK, GRID2IP, MSL1, MRPS15, STX12, FBXO25, FRY, NTNG1, VPS16, SCNN1A, FAM135B, ADAMDEC1,
WBP11, FLAD1, TNIK, TELO2, ARHGEF25, C7orf25, LIN37, HEY1, ZNF189, PLEKHA2, KCTD5, PTPRJ, PTCHD4, ANAPC1, ZCCHC18, CENPI, TNFAIP6, C6orf62, MYNN, MFSD8, TMEM150C, RBM22, FCER1A, SHC1, MB21D2,
KLC3, MAS1, RDH16, SYDE1, ARK2N, TNNT1, CNOT10, CDK6, TTC36, CACNA1C, COX20, BOP1, CAPN13, AKR1C4, CCR10, CSTF2T, CHML, NLN, CHORDC1, PIP5K1B, ITIH4, ENPP4, ADARB1, VGLL2, CXXC1,
ZMAT4, VPS4B, CTNND1, HHAT, AMER3, BAZ1B, FOXC1, ELP2, IL1R1, PPP4R3B, BOD1L1, PCGF3, RBM20, ARL8A, BPIFB3, KMT2C, SMARCD2, FST, CXCL6, KCNC2, ADGRF5, RPS15A, NSMF, TAFA2, MRPL11,
LRFN5, NR3C2, LRRN2, WDFY1, FHIP2A, MGAT3, PTPN3, HEPHL1, SPATA2L, LHFPL2, SLC25A42, RPL17, TXNDC9, NOB1, ROBO3, DRD3, DUSP4, ARL6IP1, GPBP1, ADGRB3, PDCD2L, VPS35, RAP2B, CTBP2, FAT4,
ADAMTS17, RNF112, KLRG2, SMAD4, U2SURP, CDK7, LY86, RTN1, GPC4, SH2D6, ADAMTS20, KIRREL3

Low expression (432):
SYNC, IFIT1, CFAP58, CCDC54, PLET1, GPRIN2, TRARG1, COX4I2, LOC81691, RAB22A, SLC25A31, RIOK1, CMC2, RUBCNL, CYP2U1, RHBDF1, SUPT6H, POLH, ACACB, ABCB4, CCDC83, FAM76B, ALKBH1, FRG1, EDEM1,
LRRC27, ART3, RGSL1, SLC33A1, ARHGAP26, CCL1, TLX2, ELOC, ZBTB21, SMPD1, SLC7A5, ANXA4, LYZL4, UBL5, PLAAT5, CFAP68, CEACAM19, ALDH1L2, CPTP, NDUFAF2, IMPA2, PON3, CFAP65, SLC5A11, HMOX1,
OMG, SLC51A, CA13, CDC42BPG, SDF2, SNRPD2, AVL9, ZNF208, OS9, REG1A, LYPD4, BLOC1S1, HDAC4, DRC10, HOXB13, TCP11L1, NYNRIN, CERCAM, PLAAT1, TMEM255B, ALPG, PDIA2, SLC27A2, ARHGDIG, PALB2,
GUCY2C, TMEM117, THTPA, FGF6, ORMDL2, CNTLN, RIDA, EPB41L5, RFXANK, DND1, TSC22D1, CYP24A1, POU2AF3, SEMA3A, GSTA3, SLC24A5, SCAMP3, BLTP3A, ANKUB1, PGLS, CBLC, DCAF10, ETNK2, NUCB1, TAS2R4,
ANKK1, C8orf82, TFF3, GHRH, DNAJB12, NDUFC2, CEP41, ATP5IF1, ITGA2B, CDHR2, PCSK9, PID1, L3HYPDH, TRAPPC4, NDP, GASK1A, CNIH1, LAIR1, MAEL, AKAP7, RPAP1, CLDN9, CRIPTO, OSBPL1A, PIK3C2A,
MSH4, MAPK15, DBT, BTK, ZNF879, CYB5R1, DMAC2, FILIP1, COA4, DAD1, BOC, TAX1BP1, ZDHHC2, GREB1L, USP35, NR2F2, RNF223, RPN1, WEE2, TMEM120B, LAT2, PDIA3, UFSP1, FBXO44, NSUN6,
ADAM19, MTOR, SUPT3H, ESS2, ZDHHC19, CLU, ASB9, SCPEP1, ZKSCAN8, ARL5A, TMEM185A, DNAAF6, HSD17B10, AKR1C3, TSHZ2, ODF2L, BIVM, IBSP, FFAR4, CLYBL, TRHR, ITGA10, NTRK2, C10orf88, ZNF618,
VPS37A, DNER, NPFF, MTAP, SELENOT, BCR, DTNBP1, KRT84, MPL, DHH, AGTR1, TMCC2, MYCT1, CNR1, CLCC1, MORN3, OAS1, DNAH6, ACTR3, GHRL, ZBED5, TADA2A, INSL5, TAS2R13, SLC5A7,
SEC24A, NAGK, ANKRD29, ERAP1, FGF4, EFHD2, GTF2B, NCAPG, LRIT1, SCNN1G, SH3RF1, HOXB1, CDKN1A, TNS4, SMPX, LGALS3, ACSL5, EPB42, MOB3B, SBNO1, ZNF518A, ZCWPW2, FOSL1, MRPL37, CYTH4,
CD300LG, EMC6, DMWD, KCNT1, RIPPLY3, CASKIN1, CUL4A, ITGAD, RRAGC, SKAP1, MPPE1, GARIN5A, ZNF688, ACCS, KRT17, ANKRD60, NUDT16, PEX11B, HLCS, LOC100132146, PCDHGA2, HACD1, NR5A1, AOX1, REX1BD,
CDHR3, CXCL16, ADAMTS10, SLC49A4, GSPT2, ARL2, BIRC2, TMPRSS5, GNG11, PFKFB3, TMEM121, TAS2R41, MGARP, HS3ST2, PLBD1, ADAMTSL2, AFF1, SRXN1, CTSB, ANKRD28, MEIG1, BSG, PIGK, UTRN, PPP2R2B,
CDC34, PUSL1, MS4A6A, SFXN3, LGMN, NDFIP2, MYOZ1, GZMH, CMTM4, PLA2G6, SGSM1, NAALAD2, ATP5F1A, FUT4, YIF1A, HSPA4, CHP1, C12orf60, REST, CFAP54, RPP21, PARM1, KGD4, ING5, ZSWIM3,
FBXO46, ATG2A, DDX3X, CAMKMT, CCL22, TMEM94, MGAM, PADI4, LMBR1L, XCR1, PARP4, IDS, EDA2R, HOXA6, BNIP3L, GMFB, MSH2, URGCP, SSR4, DLST, KCNK13, SLBP, ABHD8, FOXD3, CDC50A,
FBLN7, ZMYND10, LASP1, RAX, CREBZF, SERPINA5, ATAD2B, SCARB2, MEST, GARIN2, IGF1, RNF224, ABCC6, CDKL4, PTCD2, APOL2, CHCHD10, AFP, SPCS2, RIOX2, TMEM192, PLEKHB2, SRGAP3, NCKIPSD, MIGA1,
PSMC6, LMX1B, NUDCD3, SPG7, TNPO1, ITFG2, PCSK1, SIT1, PAPOLA, PRXL2B, KLF1, DNAH14, DENND3, LRRC18, HSD17B14, G6PC3, ALDH1A3, SEL1L, SYT4, ROPN1L, ZBTB42, MIF, GAD2, SLCO1A2, MRGPRX2,
TMEM160, CEBPE, ITFG1, SYTL5, MAPK12, YES1, NDST2, NOTCH4, CREB3L2, DGKQ, NDUFAF5, HSD17B2, PIGV, LRRC63, SPRR1A, MMP11, MAN1A1, PKIG, EEF1E1, GOLGA5, PTGES3, VWA5A, TRIM66, SHQ1, ATP6V1C1,
HMGXB3, DBNL, DDX11, FANCD2OS, QNG1, GOLGA7B, TCF25, S100A8, NUP210, NCOA7, VPREB3, CLEC5A, CAPSL, PGD, MRPL13, CFAP206, IQSEC3, ORMDL3, ENTPD5, RRAGB, HSPBP1, AMFR, ATP6V1A, WFS1, DENND4A,
MSRB3, SST, GHDC, WHRN, FHL1, CD207, TERF1

Gene set: superficial stratum of PcPL
